GO term: 6-phosphogluconolactonase activity
Species: Macaca mulatta
Database: Gene Ontology annotations
Description: Catalysis of the reaction: 6-O-phosphono-D-glucono-1,5-lactone + H2O = 6-phospho-D-gluconate + H+.
Identifier: GO:0017057
Parent terms: is a carboxylic ester hydrolase activity
Aspect: molecular function
Evidence codes: IBA biological aspect of ancestor; IEA electronic annotation

Genes annotated directly (2):
- H6PD (hexose-6-phosphate dehydrogenase/glucose 1-dehydrogenase): enables, IEA
- PGLS (6-phosphogluconolactonase): enables, IEA; IBA
